Organism: Homo sapiens
Source: HGNC gene groups

Members (3):
- HCAR2
- HCAR1
- HCAR3

Gene group: Hydroxycarboxylic acid receptors (HCAR)
References: PMID:21454438.
Identifier: HGNC group 200
Parent terms: subgroup of G protein-coupled receptors, Class A rhodopsin-like
